GO term: cloacal septation
Species: Rattus norvegicus
Database: Gene Ontology annotations
Description: The separation of the single opening of the digestive, urinary, and reproductive tracts, the cloaca, into multiple isolated openings during development.
Identifier: GO:0060197
Synonyms: cloaca septation
Parent terms: is a tube morphogenesis; part of cloaca development
Aspect: biological process
Evidence codes: IEA electronic annotation; ISO sequence orthology

Genes annotated directly (2):
- Tp63 (tumor protein p63): acts upstream of or within, ISO
- Wnt11 (Wnt family member 11): involved in, IEA; ISO
